Organism: Homo sapiens
Source: DisGeNET, all sources
Class: Anatomical Abnormality

Score below 0.1, mostly text-mined (6):
- PMP22 (peripheral myelin protein 22)
- ATP1A3 (ATPase Na+/K+ transporting subunit alpha 3)
- DNM2 (dynamin 2)
- FGFR1 (fibroblast growth factor receptor 1)
- CUL4B (cullin 4B)
- MTMR2 (myotubularin related protein 2)

Disease: Cavovarus deformity of foot
UMLS: C0579144
